GO term: vasopressin receptor activity
Species: Rattus norvegicus
Database: Gene Ontology annotations
Description: Combining with vasopressin to initiate a change in cell activity.
Identifier: GO:0005000
Parent terms: is a G protein-coupled peptide receptor activity
Aspect: molecular function
Evidence codes: IBA biological aspect of ancestor; IDA direct assay; IEA electronic annotation; IMP mutant phenotype; ISO sequence orthology; ISS sequence or structural similarity; TAS traceable author statement

Genes annotated directly (8):
- Cul5 (cullin 5): enables, TAS PMID:11794467
- Avpr2 (arginine vasopressin receptor 2): enables, TAS PMID:11882591; IEA; ISS; IBA; 1 more
- Inpp5k (inositol polyphosphate-5-phosphatase K): enables, IEA; ISO
- Avpr1a (arginine vasopressin receptor 1A): enables, IMP PMID:12942143; IDA PMID:19560475; IEA; IBA; 1 more
- Nlrp6 (NLR family, pyrin domain containing 6): enables, IDA PMID:18413781; IBA
- Npsr1 (neuropeptide S receptor 1): enables, IEA
- Avpr1b (arginine vasopressin receptor 1B): enables, IDA PMID:19047484; IMP PMID:7624319; IEA; IBA; 1 more
- Oxtr (oxytocin receptor): enables, IEA; IBA
